Phenotype: presumptive embryonic/larval nervous system
Species: Drosophila melanogaster
Database: FlyBase phenotype annotations (phenotypic class, or the anatomical structure affected)
Description: The sum of all the structures in the embryo that will develop into the embryonic/larval nervous system.
Identifier: FBbt:00001055
Parent terms: is a presumptive embryonic/larval system
Child terms with annotated genes: presumptive embryonic/larval central nervous system (167); presumptive embryonic/larval peripheral nervous system (105); embryonic neuroblast (34); embryonic ganglion mother cell (9); segmental nerve pioneer neuron (1); embryonic GW neuron (3); embryonic fiber tract founder cluster (3); embryonic fiber tract (6); embryonic nervous system of thorax (74); embryonic nervous system of abdomen (75); midline primordium (4); embryonic glial cell (22); embryonic neuromere (19)
Further genes annotated only to more specific terms: 311

Genes whose perturbation gives this phenotype (26):
- zip (zipper): zip<2> PMID:3402433; zip<1> PMID:3402433
- l(3)S136802 (lethal (3) S136802): l(3)S136802<S136802> PMID:9409832
- egh (egghead): egh<9pp4> (germline clone) PMID:9012507; egh<25> (germline clone) PMID:9012507; egh<62d18> (germline clone) PMID:9012507; 3 more
- baz (bazooka): baz<4> PMID:16449319
- Rab5 (Rab5): Rab5<unspecified> (germline clone) PMID:12743108
- bib (big brain): bib<1> PMID:8049469
- l(3)S052908a (lethal (3) S052908a): l(3)S052908a<S052908a> PMID:9409832
- dlg1 (discs large 1): dlg1<14> (germline clone) PMID:1651169
- Src64B (Src oncogene at 64B): Src64B<Δ540.hs.2sev> (heat sensitive) PMID:8378088; Src64B<KR.hs.2sev> (heat sensitive) PMID:8378088; Src64B<hs.2sev> (heat sensitive) PMID:8378088
- shg (shotgun): shg<2> PMID:16449319
- mam (mastermind): mam<8> PMID:8049469
- frc (fringe connection): frc<R29> (germline clone) PMID:11533661
- N (Notch): N<Placr> PMID:1907889; N<l1N-ts1> PMID:9637687; N<55e11> PMID:9178258; 3 more
- Nct (Nicastrin): Nct<agro> (germline clone) PMID:11782316
- gammaCOP (Coat Protein (coatomer) gamma): γCOP<S057302> PMID:9409832
- krz (kurtz): krz<S047819> (embryonic stage 15) PMID:20802461
- crb (crumbs): crb<11A2> PMID:16449319
- lute (lute): lute<KG02251> PMID:18855900
- neur (neuralized): neur<11> PMID:10970873; neur<11> PMID:11696324; neur<11> PMID:8049469
- da (daughterless): da<IIP106> PMID:9178258; da<10> PMID:9178258; da<KE38> PMID:9178258
- aph-1 (anterior pharynx defective 1): aph-1<D35> PMID:12771124
- eve (even skipped): eve<1> PMID:10375513
- Abi (Abelson interacting protein): Abi<unspecified> (maternal effect) PMID:19675132
- ftz (fushi tarazu): ftz<c5> PMID:3100363; ftz<11> PMID:3100363; ftz<3> PMID:3100363; 2 more
- vvl (ventral veins lacking): vvl<dfr-E82> PMID:9012536; vvl<dfr-B1.57> PMID:9012536
- melt (melted): melt<S144114> PMID:9409832
